Gene list: localization within membrane (GO:0051668)
Species: Drosophila melanogaster
Database: FlyEnrichr library GO Biological Process GeneRIF Predicted zscore
Set type: genes predicted for the term from their co-expression with genes already linked to it

Genes (39):
ago, Sfmbt, pzg, Set8, jing, S, ed, Btk, fz, zld, wde, Utx, lola, Ptp69D, rump, sstn, ADD1, Delta, Kdm5, shg, brat, N, Gug, dlp, CycE,
Ino80, Cep135, sdk, apt, gukh, chm, CBP, chif, Mad, Top2, PDZ-GEF, Gem3, CtBP, Fs(2)Ket
